Lipedema
Homo sapiens, Enrichr library Rare Diseases AutoRIF ARCHS4 Predictions

Set type: genes associated with a disease
Resource: https://amp.pharm.mssm.edu/geneshot/

Genes (200):
KIF1C, NAGLU, SLC38A10, NFE2L1, ADGRA2, CDC42EP1, DAPK3, ENG, TIE1, TMEM259, TIMP2, ZSWIM8, ZDHHC5, SNX33, GANAB, SPSB1, CDH5, ZC3H7B, ECE1, RRBP1, COL16A1, NIBAN2, TMEM184B, MMP14, MOGS,
UPF1, WDR1, MAPKAPK2, NDST1, EPAS1, TTYH3, LAMC1, MYO9B, PLXNB2, PDGFB, CNOT12, RASIP1, HDAC7, MAN2C1, LAMB2, THBS1, SUPT6H, MYO1C, TSPAN4, CLPTM1, OGFR, PPP1R12C, TPM4, LAMA4, GALNT2,
MINK1, ARHGEF2, RPS6KA2, RPTOR, MAFK, SEC61A1, SELENON, PXDN, PXDC1, NID1, SORBS3, TFE3, PTPN23, SMTN, LMF2, NUMA1, MRC2, SBNO2, EVC, ABCC1, GNAI2, LAMP1, SASH1, REXO1, BMP1,
MAP3K6, PLEKHM2, TNS2, BOK, AP3D1, LTBP2, EMILIN1, JCAD, PVR, FURIN, LAMB1, ABL1, BCAR1, GAK, ACTN4, CLCN7, NCKAP5L, MGAT1, NOTCH2, TNS3, SLC12A4, COL18A1, TNS1, FBRS, KDM5C,
INPPL1, NCOR2, SEC16A, PNPLA6, BLTP2, PHRF1, TMBIM1, SLC4A2, LZTS2, CRTAP, FLNA, SCAF1, DOCK6, RAI1, MGAT4B, RP11-958N24.1, SH3PXD2A, CAPNS1, NUCB1, PDGFRB, ACVRL1, MYH9, LRP1, FOSL2, SMG5,
SEPTIN9, TGFBR2, KIRREL1, SH3PXD2B, ADAM15, HDLBP, CRIM1, AC255361.1, CAVIN1, ARHGEF11, ZNF865, CSRP1, PIP5K1C, COL4A2, ANKRD52, MPRIP, ATN1, ARHGEF17, VWF, GSN, TMEM127, ERF, FLII, H6PD, TBC1D9B,
TBC1D2B, BCL9L, RAPGEF1, INTS1, ABCD1, PLXND1, HSPG2, EHD2, DNM2, GRINA, PCNX3, TNRC18, SPTBN1, AKT1, KANK2, CD81, LRP10, LTBP3, CD151, RAB11FIP5, PRR12, C1R, SHC1, PKD1P1, ANAPC2,
GAA, CHPF2, TRIO, ARHGAP31, MXD4, ITGB5, RAB5C, INF2, SKI, MAP3K11, CDC42BPB, NPLOC4, CENPB, PALM2AKAP2, EML3, C1S, TAOK2, PRRC2A, SBF1, ACTN1, TLN1, WDR81, SDF4, LMNA, TPCN1
